testosterone
Homo sapiens, DrugCentral

Targets (7):
- AR (androgen receptor): agonist; mechanism of action; pEC50 9.2; nuclear hormone receptor
- CYP19A1 (cytochrome P450 family 19 subfamily A member 1): pKi 6.22; enzyme
- CYP51A1 (cytochrome P450 family 51 subfamily A member 1): pIC50 4.3; enzyme
- NR3C1 (nuclear receptor subfamily 3 group C member 1): pKi 5.837; nuclear hormone receptor
- SERPINA6 (serpin family A member 6): pKi 6.72; secreted
- SHBG (sex hormone binding globulin): pKd 9.2; secreted
- SIGMAR1 (sigma receptor chaperone 1): pKi 5.92; membrane receptor
